Compounds and their targets, DGIdb
Organism: Homo sapiens

Peptide analog 30: ATP5IF1 (TTD)
PMID29865878-Compound-42: ATP5IF1 (TTD)
PMID29865878-Compound-50: ATP5IF1 (TTD)
PMID29865878-Compound-60: ATP5IF1 (TTD)
Peptide analog 24: ATP5IF1 (TTD)
Peptide analog 32: ATP5IF1 (TTD)
Peptide analog 40: ATP5IF1 (TTD)
Peptide analog 43: ATP5IF1 (TTD)
Peptide analog 9: ATP5IF1 (TTD)
PMID29865878-Compound-41: ATP5IF1 (TTD)
PMID29865878-Compound-56: ATP5IF1 (TTD)
Peptide analog 10: ATP5IF1 (TTD)
Peptide analog 22: ATP5IF1 (TTD)
Peptide analog 42: ATP5IF1 (TTD)
PMID29865878-Compound-38: ATP5IF1 (TTD)
PMID29865878-Compound-39: ATP5IF1 (TTD)
PMID29865878-Compound-45: ATP5IF1 (TTD)
PMID29865878-Compound-52: ATP5IF1 (TTD)
PMID29865878-Compound-54: ATP5IF1 (TTD)
Peptide analog 15: ATP5IF1 (TTD)
Peptide analog 18: ATP5IF1 (TTD)
Peptide analog 26: ATP5IF1 (TTD)
Peptide analog 29: ATP5IF1 (TTD)
Peptide analog 35: ATP5IF1 (TTD)
PMID29865878-Compound-40: ATP5IF1 (TTD)
PMID29865878-Compound-47: ATP5IF1 (TTD)
ENOXACIN: ATP6V1B2 (inhibitor; GuideToPharmacology); CCL18 (inhibitor; ChEMBL); TOP2A (TTD)
M4344: ATR (inhibitor; ChEMBL, TTD)
TUVUSERTIB: ATR (inhibitor; GuideToPharmacology)
GARTISERTIB: ATR (inhibitor; GuideToPharmacology)
AZ20: ATR (inhibitor; GuideToPharmacology); ATRX (CIViC)
VE-821: ATR (inhibitor; GuideToPharmacology, JAX-CKB); ATRX (CIViC); ARID1A (JAX-CKB)
PCV REGIMEN: ATRX (CIViC)
GNF-PF-4510: ATXN2 (DTC)
MMV000634: ATXN2 (DTC)
GNF-PF-2853: ATXN2 (DTC)
GNF-PF-211: ATXN2 (DTC)
ALPHA-SOLANINE: ATXN2 (DTC)
TCMDC-125625: ATXN2 (DTC); ALDH1A1 (DTC); KCNH2 (DTC)
CLOROTEPINE: ATXN2 (DTC); CBX1 (DTC); DRD1 (DTC)
